Organism: Homo sapiens
Source: GenCC gene-disease validity submissions

Genes (1):
- SLC7A2-IT1: supportive (autosomal recessive, Orphanet) PMID:22411793 PMID:23637635

Disease: ravine syndrome
Identifier: MONDO:0020505
